Organism: Homo sapiens
Source: ChEA3 tissue library, hematopoietic
Content: genes co-expressed with the factor in samples of this tissue

Co-expressed genes (300):
RP11-654F3.1, OR5M14P, NOVA2, KRTAP13-5P, CTD-2526A2.5, MTND3P6, RP11-366M4.12, GPRC6A, EI24P3, RP11-80F22.8, DEFB112, RP11-1277H1.3, OR6B2, CLRN2, ECM1P2, RP11-529A4.7, RP11-24P24.1, RP11-560G2.2, VN1R96P, FGFBP3, RP11-690C23.4, BFSP2, DIO2, RP11-167N24.3, BNIP3P23,
RP4-789D17.4, SAP18P1, CYB5AP4, UNC13C, RP11-536C10.10, RP11-524L6.4, CFHR3, RP6-22P16.1, GALNT18, OR7K1P, RP11-501M7.1, CTC-235G5.2, RP11-170L3.7, KLF2P2, EI24P4, Z95704.3, HMGB3P18, RP11-425D10.1, CCNB1IP1P2, ME2, CTC-340A15.1, ANKDD1B, GLIPR1L2, RP11-588F10.1, RP1-131F15.2,
MPPE1P1, TNFSF11, RP11-507K13.4, SPPL2C, CTD-2265D6.2, RPL26P31, AC097374.2, PNPT1P2, RBPMS2P1, TMA16P1, HIPK4, OPRPN, OR7E121P, PACRGL, GPR33, RP11-672F9.1, CAV2, RP4-635A23.3, CICP11, SLC14A2, CUL3, GTF3AP1, NAALADL2, AC098817.5, FAM166AP5,
LIPG, ESRP1, LAPTM4BP1, VENTXP4, GNRHR2, HNRNPA1P40, GTF2IRD2P1, BRDT, PIWIL2, CCDC190, OR2T35, PRSS38, RP11-96A1.4, RP11-270M14.1, CLN5, USP32P1, MCF2L2, AC009518.2, TCTN2, ZNF470, RP11-266L9.3, DIPK2B, HAUS2, H2BC2P, PRICKLE3,
B3GALNT2, RP11-638I8.1, MSR1, APELA, RP11-216M21.8, MRI1, MTCO2P21, CASP1P2, MTND4P1, BNIP5, RP11-100G15.10, GARIN2, TCAF2, KCNE1, PPBPP1, PIK3CB, RAD1, SRD5A1, RP11-98D18.7, SLC17A2, DET1, FAM120A2P, SPACA7, NANOG, NTN4,
FAM9C, GAREM2, SPATA31D2P, ZNF383, IZUMO3, RNF7P1, UNKL, RP11-416L21.1, RP3-514P16.1, PDCL3P6, OPHN1, KIF3A, FAM3A, USP30, WTIP, ABHD12B, RP11-101E19.8, RP11-740N7.4, PDE6A, OR4F15, ASTN2, SOX13, NUDT6, SMAGP, UNC80,
CCDC144BP, NWD1, EIF4BP4, KRT18P11, VWA3B, IL12RB1, DUOX1, ACOT11, CMB9-14B22.1, FAM90A27P, MYORG, THAP12P5, SSUH2, PDE11A, FAM197Y7, OR4A44P, CYB5A, TMEM212, CDKL5, FCAMR, RP11-451G4.2, KLF8, RP11-124D2.7, LINC03042, PRELP,
TEX9, OR5AP2, SERF1A, CCSER2, PPP3R2, CIART, TSKU, TBC1D3P5, FCRL5, EXOC7P1, GUSBP5, PDZRN3, RPL17P1, FAM221A, SLC12A8, C2orf81, C3orf70, MTND3P2, CA5A, TBX6, OSTCP4, TAF13, A2ML1, TTC16, STX2,
ELOC, SLC51A, SMIM31, ELOCP33, RP11-179H18.5, CH507-254M2.4, TOGARAM2, SPATA6L, NALCN, IZUMO2, RPL35AP12, LARGE1, YWHAEP5, MAP3K10, TECTB, ZNF519, CD300LG, ZFYVE26, TAFA3, MAST1, ATP5F1D, ALPK1, CHMP4C, SLITRK2, TSPAN10,
SFMBT2, SSTR2, CHAF1B, C19orf18, CSTPP1, REM1, AFG2A, OR7D2, RP11-78F17.3, HAMP, CCDC125, FKRP, RP11-46H11.2, ZBTB8B, IQCC, ATP5PBP5, CSPG4P12, ANKS1B, RPL30P13, ARK2C, NDUFB10P1, TTC22, PDE4C, RP11-592P9.3, ARL10,
PCDHB1, TBC1D29P, OPRD1, C2orf80, ATXN3, UPK1A, FAM47E-STBD1, RP11-82O19.2, AC073065.3, SLC60A2, CHDH, NEGR1, ADCY2, SIGLEC8, INTU, LTO1, ABHD11, PLPP2, SLCO1C1, MYH11, ATP8A2P3, RP11-566K19.12, CTC-471J1.10, NPSR1, DHRS2,
KIAA1328, DRC9, ZNF382, CHFR, INTS6P1, SCN3B, ZNF793, RP11-624J6.2, PM20D1, NOPCHAP1, AP006285.1, AP006285.2, AGBL2, BPIFB4, TRIM60, KRT18P59, ASPA, PLXNA3, FAM197Y3, NRBF2P4, SPDEF, TMTC1, FCSK, OR1M1, FOSL1P1

Transcription factor: L3MBTL1 (L3MBTL histone methyl-lysine binding protein 1)
